Gene set: ddx4
Organism: Homo sapiens
Source: Harmonizome dataset GeneRIF Biological Term Annotations
Set type: biological term
Association: gene-biological term associations from literature-supported statements describing functions of genes
Measurement: association by literature curation
DEAD (Asp-Glu-Ala-Asp) box polypeptide 4. DEAD box proteins, characterized by the conserved motif Asp-Glu-Ala-Asp (DEAD), are putative RNA helicases. They are implicated in a number of cellular processes involving alteration of RNA secondary structure such as translation initiation, nuclear and mitochondrial splicing, and ribosome and spliceosome assembly. Based on their distribution patterns, some members of this family are believed to be involved in embryogenesis, spermatogenesis, and cellular growth and division. This gene encodes a DEAD box protein, which is a homolog of VASA proteins in Drosophila and several other species. The gene is specifically expressed in the germ cell lineage in both sexes and functions in germ cell development. Multiple transcript variants encoding different isoforms have been found for this gene. [provided by RefSeq, Oct 2009] (NCBI Entrez Gene Database, 54514)

Genes (2):
- DDX4 (DEAD-box helicase 4)
- PROM1 (prominin 1)
